# negative regulation of T cell apoptotic process

Organism: Macaca mulatta
Source: Gene Ontology annotations
Aspect: biological process
Evidence codes: IEA electronic annotation

Any process that stops, prevents, or reduces the frequency, rate or extent of T cell death by apoptotic process.

Genes annotated directly (3):
- CCL5 (C-C motif chemokine ligand 5): involved in, IEA
- PIP (prolactin induced protein): involved in, IEA
- PRKCQ (protein kinase C theta): involved in, IEA

Further genes annotated to more specific terms (6):
ARG2 BMP4 FADD PTCRA ST3GAL1 TSC22D3

Identifier: GO:0070233
Synonyms: down regulation of T cell apoptosis; down-regulation of T cell apoptosis; downregulation of T cell apoptosis; negative regulation of programmed cell death of T cells by apoptosis; negative regulation of T lymphocyte apoptosis; negative regulation of T-cell apoptosis
Parent terms: is a negative regulation of lymphocyte apoptotic process; is a regulation of T cell apoptotic process
Regulates: negatively regulates T cell apoptotic process
Child terms with annotated genes: negative regulation of activation-induced cell death of T cells (2); negative regulation of thymocyte apoptotic process (2); negative regulation of activated CD8-positive, alpha-beta T cell apoptotic process (2)
